Organism: Homo sapiens
Source: Enrichr library Jensen COMPARTMENTS
Set type: proteins located in a subcellular compartment
Resource: http://compartments.jensenlab.org/

Genes (111):
INS, CHIC2, GANC, TPO, FRS2, AMY2A, RAN, AP1S2, ATP8B1, GPX1, RBSN, CFAP97, WDTC1, GPX2, PYGB, LSM4, NKD1, MGAM, GIP, DPP9, TRIT1, SLC22A13, VSIR, PLBD2, EBF3,
GPT, AMY1C, MT3, GPSM2, ABI3, APEX1, PYGM, HOTAIR, GPI, HRG, SFTPD, AFF1, GPX6, ADI1, BDNF-AS, SLBP, WAC, GPX4, SCN8A, IQUB, SERPINB9, BIK, TMF1, MGST1, POLE2,
EPX, ETFA, C1orf210, EPM2A, MPG, MT4, SBDS, BAG6, CCDC80, GPX7, TMPRSS15, RPN2, ISCA1, PDC, TEP1, ISCA2, SAMHD1, PYGL, BCL2A1, GBE1, AMY2B, SLK, CRYGD, CSAD, GANAB,
DPP8, MYBL1, SOCS2, TFDP3, STEAP2, TRAPPC4, AGA, GHRL, SACS, LPO, PPP2R3C, LOXL1, ZBTB22, DNAJC21, NT5M, GLE1, AMY1A, AKTIP, UGP2, RUSF1, LTB, GPX3, MYCBP2, SFN, PDCL,
HNMT, GPX5, MADD, CAT, TCF15, WNT10A, HBM, GSR, NCR3, AMY1B, IGBP1

Gene set: Starch grain
